# Lymphoid progenitor cell, Fetal liver

Organism: Mus musculus
Source: CellMarker 2.0
Tissue: Fetal liver
Condition: normal

Marker genes (2):
- Flt3 (FMS-like tyrosine kinase 3): experiment (PMID 32690901)
- Il7r (interleukin 7 receptor): experiment (PMID 32690901)

Cell Ontology: CL:0000838
Papers: Comparative analysis of cell lineage differentiation during hepatogenesis in humans and mice at the single-cell transcriptome level. Cell research 2020 (PMID 32690901)
